Organism: Homo sapiens
Source: Enrichr library Rare Diseases AutoRIF Gene Lists
Set type: genes associated with a disease
Resource: https://amp.pharm.mssm.edu/geneshot/

Genes (67):
ABO, AFP, ANG, APC, APOA1, APP, BDNF, BLK, BPI, C5, C6, C7, CAD, CAST, CD14, CD4, CD68, CFI, CFP, DAO, DMD, EFS, FAS, FAU, FES,
GALE, GLA, HLA-DPB1, HLA-DQB1, HLA-DRB1, IK, IL10, IL18, KIN, KY, LARS1, LBP, MALL, MARCO, MIP, MOS, MPI, MSC, MSN, MTR, NAPB, NLN, NMS, PALM, PAM,
PIP, POLE, POMC, PPL, PRKN, PRY, PVR, RHO, RPE, SCD, SLA, STAM, TARDBP, TNF, UCHL1, VIT, WLS

Set: Post Polio syndrome
